# ICD10 acute myocardial infarction I21

Organism: Homo sapiens
Source: Enrichr library UK Biobank GWAS v1
Set type: genes mapped to variants associated with a trait
Resource: https://www.ukbiobank.ac.uk/tag/gwas/

Genes (11):
- ANKRD30A (ankyrin repeat domain 30A)
- EDIL3 (EGF like and discoidin domains 3)
- CELSR2 (cadherin EGF LAG seven-pass G-type receptor 2)
- ATXN2 (ataxin 2)
- MRPS6 (mitochondrial ribosomal protein S6)
- APOC1 (apolipoprotein C1)
- RPL6 (ribosomal protein L6)
- CDKN2B (cyclin dependent kinase inhibitor 2B)
- RDH11 (retinol dehydrogenase 11)
- CARF (calcium responsive transcription factor)
- LPA (lipoprotein(a))
